Gene list: Myometrial Relaxation and Contraction Pathways(Homo sapiens)
Species: Homo sapiens
Database: Harmonizome dataset WikiPathways Pathways 2014
Link: http://www.wikipathways.org/instance/WP289_r81078
Set type: pathway

Genes (155):
GNG5, GUCA2A, PLCG1, RAMP1, GJA1, ADCY5, SFN, DGKZ, GABPB1, ACTG1, PRKAR1B, ATP2A2, PLCG2, YWHAG, GNG2, IGFBP5, RGS2, GNB3, PKIB, FOS, RLN1, CAMK2D, ITPR2, PLCD1, GUCA2B,
GNG11, GRK6, RGS1, ACKR5, PKIA, GRK4, ACKR3, GNAS, CNN2, ATF6B, ITPR3, ACTA2, CALM2, ADCY7, OXTR, RGS14, RGS16, PRKCQ, IL6, ATP2A3, ATF4, ATF5, GNG4, RGS6, ADCY9,
PRKACA, CRH, ATF1, NOS1, ACTB, MYL4, RGS9, GNB2, PRKCA, PRKCG, MYL2, ARRB2, IL1B, RAMP3, PRKCH, RGS7, ATF3, RGS4, JUN, ACTA1, RGS17, PRKD1, PRKACB, IGFBP6, ADM,
GNAQ, PRKCD, GNG7, GUCY1A1, ACTC1, PKIG, CRHR1, YWHAE, CALM1, CORIN, CREB1, CNN1, ADCY1, GNG8, RGS3, GABPA, GNB5, GNB4, CALD1, YWHAH, CALM3, PLCB3, PRKAR2B, RXFP2, RYR2,
PRKCZ, YWHAB, NOS3, ETS2, ADCY4, PDE4B, NFKB1, GNG3, GNGT1, CAMK2G, PRKAR2A, IGFBP3, PRKAR1A, ITPR1, RGS18, RYR3, ADCY2, RGS5, ADCY8, PRKCE, CREB3, CALCA, CAMK2A, ADCY3, YWHAQ,
RAMP2, MAFF, PRKCB, MYLK2, IGFBP1, ARRB1, PDE4D, YWHAZ, CRCP, RGS20, IGFBP4, SLC8A1, OXT, IGFBP2, ATF2, ADCY6, GNG12, GRK5, GSTO1, CACNB3, GNG13, GNB1, RGS19, RYR1, RXFP1,
LPAR1, RGS11, CAMK2B, SP1, RGS10
